ureter (part 3 of 3)
Sus scrofa, TISSUES (Jensen lab), experiments channel; confidence from 1 to 5

The tube that carries urine from the kidney to the bladder.

Identifier: BTO:0001409
Parent terms: part of urinary tract; part of urinary system
Aspect: BrendaTissueOBO

Genes annotated directly: confidence 1, Array, continued:
NUDCD1 NUDT13 NUDT21 NUDT7 NUMA1 NUP133 NUP153 NUP155 NUP205 NUP210 NUP214 NUP50 NUP62 NUP85 NUP98 NUS1 NUTF2 NXF1 NXN NXT2 OAF OAS2 OAT OBI1 OBSL1
OCRL OFD1 OGDH OGFOD1 OGFOD2 OGFOD3 OGT OLFML2A OLFML3 OMD OPHN1 OPTN OR13G1 OR51E1 ORAI2 ORAI3 ORC4 ORMDL1 ORMDL2 ORMDL3 OSBPL1A OSBPL3 OSCAR OSGIN2 OSMR
OSR1 OSR2 OSTC OSTF1 OSTM1 OTOS OTUD4 OXR1 OXSR1 P2RX2 P2RX5 P2RY1 P3H1 P4HA1 P4HA2 P4HA3 PA2G4 PABIR2 PABPC1L PABPC4 PABPN1L PACS1 PACSIN1 PACSIN2 PADI2
PAEP PAF1 PAFAH1B1 PAFAH1B2 PAFAH1B3 PAFAH2 PAK6 PAN2 PAN3 PANK1 PANK2 PANK3 PANK4 PAPPA PAPSS2 PAQR9 PARD3B PARD6B PARD6G PARG PARK7 PARL PARM1 PARN PARP1
PARP14 PARP16 PARP2 PARP3 PARP4 PARP8 PARVA PATZ1 PAX2 PAXBP1 PBXIP1 PCBD1 PCBP4 PCCA PCCB PCDH1 PCDH17 PCDH7 PCDH9 PCF11 PCGF2 PCIF1 PCK1 PCM1 PCNA
PCNX1 PCNX4 PCSK1N PCSK5 PCSK6 PCSK7 PCYT1A PDAP1 PDCD11 PDCD1LG2 PDCD4 PDCD5 PDCL3 PDE1A PDE3A PDE6D PDE7B PDE8A PDGFC PDGFD PDGFRL PDIA6 PDK1 PDK3 PDLIM3
PDLIM5 PDP1 PDPK1 PDPR PDS5B PDSS2 PDXK PDZD11 PEA15 PEAK1 PEBP1 PECAM1 PEDS1 PEF1 PEG3 PELI2 PEMT PEPD PERM1 PES1 PEX1 PEX11A PEX5 PEX6 PFAS
PFKFB2 PFKFB3 PFKL PFKP PFN1 PGAM2 PGAM5 PGAP6 PGD PGLYRP1 PGM1 PGM2 PGM2L1 PGM3 PGP PGS1 PHACTR2 PHACTR3 PHB1 PHB2 PHC3 PHETA1 PHETA2 PHEX PHF11
PHF12 PHF19 PHF2 PHF8 PHGDH PHIP PHKA2 PHLDA1 PHLDA2 PHLPP1 PHRF1 PHTF2 PI15 PI16 PI4K2A PI4KB PIGA PIGC PIGN PIGO PIGP PIGT PIGU PIGV PIH1D1
PIK3AP1 PIK3C2A PIK3C2B PIK3IP1 PIK3R5 PIM1 PINX1 PIP4K2A PIP4K2B PIP4K2C PIP4P1 PIP4P2 PIP5K1A PIP5KL1 PIR PISD PITPNA PITPNB PITPNM2 PITPNM3 PITRM1 PJA2 PKD2 PKIA PKIB
PKN2 PKP4 PLA2G2C PLA2G2F PLA2G7 PLA2R1 PLAAT3 PLAC9 PLBD2 PLCB1 PLCD1 PLCD3 PLCH2 PLD1 PLD2 PLEC PLEK2 PLEKHA1 PLEKHA3 PLEKHA5 PLEKHA6 PLEKHA8 PLEKHB2 PLEKHF1 PLEKHG2
PLEKHH1 PLEKHM1 PLEKHS1 PLIN2 PLIN4 PLK4 PLOD1 PLOD2 PLOD3 PLPBP PLPP2 PLPP4 PLPP5 PLSCR4 PLTP PLXDC1 PLXNA4 PLXNB3 PLXNC1 PLXND1 PMPCB PNISR PNOC PNP PNPLA2
POC1B PODXL POFUT2 POFUT4 POGK POGZ POLD3 POLH POLR1D POLR1H POLR2A POLR2B POLR2C POLR2J POLR2M POLR3A POLR3D POLR3K POM121C PON2 POP7 POPDC2 POPDC3 POSTN POT1
POU2F1 POU6F1 PPARGC1A PPCS PPFIBP1 PPFIBP2 PPHLN1 PPIE PPIF PPIG PPIH PPIL2 PPIL3 PPIL4 PPL PPM1A PPM1B PPM1F PPM1G PPM1L PPP1R10 PPP1R12B PPP1R12C PPP1R13L PPP1R15A
PPP1R15B PPP1R3B PPP1R3D PPP1R7 PPP1R9A PPP2R1B PPP2R2A PPP2R2C PPP2R5A PPP2R5C PPP4R2 PPP4R3A PPP6C PPP6R1 PPP6R2 PPP6R3 PPTC7 PPWD1 PRAP1 PRCC PRCP PRDM4 PRDX3 PREB PRELID3B
PREP PREX1 PRKAA1 PRKAB1 PRKAB2 PRKAG1 PRKAR1A PRKAR2B PRKCE PRKCH PRKD1 PRKD2 PRKD3 PRKG1 PRM1 PRMT1 PRMT2 PRMT5 PRND PRNP PROCR PROM2 PRORP PRP4K PRPF39
PRPF40A PRPF6 PRR13 PRR14L PRR30 PRRG1 PRRT1 PRRT3 PRRX1 PRSS23 PRSS36 PRTFDC1 PRUNE1 PRUNE2 PRXL2C PSEN1 PSIP1 PSKH1 PSMA3 PSMB3 PSMB7 PSMC1 PSMC5 PSMC6 PSMD1
PSMD10 PSMD11 PSMD12 PSMD3 PSMD7 PSMD8 PSME1 PSME2 PSME4 PSMF1 PSPC1 PTAR1 PTBP2 PTCH1 PTDSS1 PTEN PTGES PTGES2 PTGFRN PTGIS PTOV1 PTPN1 PTPN11 PTPN12 PTPN14
PTPN3 PTPN4 PTPN9 PTPRA PTPRB PTPRC PTPRD PTPRG PTPRK PTPRS PTPRU PTPRZ1 PTRH1 PTRH2 PTTG1IP PUF60 PUM1 PUM2 PUM3 PUS1 PUS10 PWWP3A PWWP3B PXDN PXK
PXMP4 PYGB PYGL PYGO1 PYURF QPCT QPRT QRICH1 QSOX1 QTMAN R3HDM1 RAB11FIP1 RAB11FIP2 RAB11FIP4 RAB11FIP5 RAB13 RAB18 RAB19 RAB22A RAB23 RAB25 RAB27A RAB2A RAB30 RAB31
RAB35 RAB36 RAB3D RAB3GAP1 RAB3GAP2 RAB40B RAB6A RAB8B RAB9A RABAC1 RABEP1 RABGEF1 RABIF RAC2 RAD21 RADIL RAI14 RALA RALB RALGAPA1 RALGDS RALY RAMP2 RAN RANBP1
RANBP10 RANBP9 RANGAP1 RAP1GAP RAP1GAP2 RAP2C RAPGEF1 RAPGEF2 RAPGEFL1 RAPH1 RARG RASAL2 RASEF RASIP1 RASL11B RASSF8 RB1 RBBP5 RBBP6 RBBP7 RBCK1 RBL1 RBL2 RBM10 RBM15
RBM17 RBM22 RBM26 RBM48 RBM5 RBM6 RBM7 RBM8A RBMS1 RBMS2 RBP1 RBPJ RBPMS RBPMS2 RBSN RC3H1 RC3H2 RCAN1 RCBTB2 RCC2 RCL1 RCN2 RCOR1 RCOR3 RCSD1
RDH11 RDX RECK REEP6 RELCH RELL1 RELT REPS1 REPS2 RER1 RERE REST RET RETREG1 RETREG2 RETREG3 RETSAT REV3L RFC2 RFC5 RFK RFLNA RFX1 RFX7 RGL1
RGL2 RGMA RGPD4 RGS10 RGS16 RGS2 RGS22 RGS4 RGS5 RGS6 RHBDF1 RHBDF2 RHEB RHNO1 RHOA RHOB RHOH RHOJ RHOQ RHOT1 RHOU RIC3 RICTOR RIDA RIF1
RIGI RILPL1 RIN3 RING1 RIPK2 RIPK3 RIPK4 RIT1 RLIM RMDN1 RMI2 RMND5A RNASE1 RNASEH2B RNASET2 RND3 RNF103 RNF111 RNF114 RNF115 RNF125 RNF13 RNF139 RNF141 RNF144A
RNF144B RNF145 RNF146 RNF149 RNF150 RNF152 RNF167 RNF170 RNF181 RNF19A RNF2 RNF217 RNF224 RNF26 RNF41 RNF44 RNF5 RNFT2 RNGTT RNPEPL1 ROBO1 ROCK1 ROCK2 ROGDI ROPN1L
ROR1 RORA RPA3 RPAP2 RPE RPF2 RPL13A RPL21 RPL27 RPL27A RPL3 RPL32 RPL35 RPL38 RPL39 RPL7 RPLP1 RPP25L RPP38 RPP40 RPRD1B RPS19 RPS2 RPS23 RPS25
RPS27A RPS6KA1 RPS6KA3 RPS6KB1 RPS6KC1 RPS8 RRAGC RRAS RRBP1 RRP15 RRP1B RSC1A1 RSF1 RSL1D1 RSPRY1 RSRC2 RTCB RTF1 RTF2 RTL1 RTL6 RTN4R RTN4RL1 RTTN RUBCN
RUFY2 RUNX1 RUNX1T1 RUNX3 RUVBL1 RWDD4 RXRB RYBP RYR2 S1PR3 SACK1A SACK1B SACK1D SACM1L SALL2 SAMD4B SAMD8 SAP130 SAP30BP SAP30L SAR1A SARAF SARM1 SARS1 SATB1
SAV1 SBDS SBNO1 SBNO2 SC5D SCAF11 SCAF4 SCAF8 SCAI SCAND1 SCAPER SCARA5 SCARB1 SCART1 SCFD1 SCFD2 SCLY SCMH1 SCML1 SCNN1A SCO1 SCPEP1 SCRN2 SCYL2 SDC1
SDC2 SDC3 SDCBP2 SDE2 SDF2 SDF4 SDK1 SDR42E1 SEC11A SEC11C SEC14L1 SEC22A SEC22C SEC23A SEC23B SEC23IP SEC24B SEC24C SEC24D SEC61A1 SEC61B SEC62 SEC63 SECISBP2L SEL1L3
SELENBP1 SELENOM SELENON SEM1 SEMA3B SEMA3D SEMA3F SEMA4A SEMA4D SEMA4G SENP1 SENP3 SENP5 SEPTIN11 SEPTIN2 SEPTIN5 SEPTIN7 SEPTIN9 SERAC1 SERINC2 SERINC3 SERPINB1 SERPINB5 SERPINB9 SERPINE1
SERPINE2 SERTAD3 SESN1 SESN3 SESTD1 SET SETD2 SETD3 SETD5 SETD7 SETDB2 SETX SF3A3 SF3B4 SFMBT2 SFRP1 SFRP2 SFT2D1 SFT2D2 SFXN3 SFXN4 SFXN5 SGCA SGCD SGCE
SGK1 SGPP2 SGSM1 SGSM2 SGSM3 SH2B3 SH3BGRL SH3BGRL2 SH3BP2 SH3BP5L SH3D19 SH3GL2 SH3GLB1 SH3GLB2 SH3KBP1 SH3PXD2A SH3PXD2B SH3RF1 SH3YL1 SHANK1 SHC1 SHISA5 SHISA9 SHISAL1 SHOC2
SHQ1 SHTN1 SIDT1 SIDT2 SIGIRR SIK3 SIKE1 SIN3A SIPA1L1 SIRAL2 SIRT5 SIX2 SKA2 SKAP2 SKIC2 SKIC8 SKIL SKP2 SLA-DQB1 SLA2 SLC10A3 SLC10A7 SLC11A1 SLC12A6 SLC12A7
SLC17A5 SLC18A2 SLC19A1 SLC1A5 SLC22A17 SLC22A23 SLC22A3 SLC25A1 SLC25A11 SLC25A12 SLC25A17 SLC25A20 SLC25A24 SLC25A27 SLC25A29 SLC25A35 SLC25A36 SLC25A37 SLC25A38 SLC25A4 SLC25A43 SLC25A44 SLC26A1 SLC29A1 SLC29A3
SLC2A10 SLC2A12 SLC2A3 SLC2A4 SLC2A8 SLC30A1 SLC30A3 SLC30A5 SLC30A6 SLC30A7 SLC33A2 SLC35A2 SLC35A3 SLC35A5 SLC35B1 SLC35B2 SLC35B4 SLC35E3 SLC35G1 SLC37A1 SLC37A4 SLC38A12 SLC38A5 SLC38A6 SLC38A9
SLC39A1 SLC39A11 SLC39A14 SLC39A7 SLC39A8 SLC39A9 SLC3A2 SLC41A1 SLC41A3 SLC43A2 SLC44A3 SLC45A3 SLC46A3 SLC49A4 SLC4A4 SLC4A7 SLC50A1 SLC52A2 SLC5A2 SLC5A6 SLC5A9 SLC61A1 SLC66A2 SLC6A17 SLC6A6
SLC71A1 SLC75A1 SLC7A4 SLC7A9 SLC8A1 SLC8A2 SLC8B1 SLC9A1 SLC9A2 SLC9A6 SLC9A7 SLC9A8 SLC9A9 SLCO2B1 SLCO3A1 SLIRP SLIT2 SLIT3 SLMAP SMAD2 SMAD3 SMAD9 SMAP1 SMAP2 SMARCA1
SMARCA2 SMARCA4 SMARCAD1 SMARCAL1 SMARCB1 SMARCC1 SMARCC2 SMARCD1 SMARCD2 SMC3 SMCP SMG7 SMIM11 SMIM15 SMNDC1 SMO SMPD1 SMPD4 SMPDL3B SMTN SMU1 SMYD1 SMYD2 SNAI2 SNAP23
SNAP29 SND1 SNF8 SNORC SNRK SNRNP200 SNRNP40 SNRPA SNRPD2 SNRPG SNTB1 SNW1 SNX1 SNX13 SNX14 SNX17 SNX18 SNX19 SNX25 SNX27 SNX29 SNX3 SNX30 SNX33 SNX5
SNX7 SNX9 SOBP SOCS3 SOCS5 SOD3 SORBS1 SORCS1 SORCS2 SORD SORL1 SOS1 SOX17 SP1 SP110 SP2 SP3 SPAG1 SPAG9 SPAST SPATA20 SPATS2 SPATS2L SPCS3 SPECC1L
SPG11 SPG7 SPHK1 SPI1 SPINT1 SPNS2 SPO11 SPOCK3 SPON1 SPOP SPOPL SPPL2A SPPL3 SPRED1 SPRED2 SPRY1 SPRY2 SPRYD7 SPTAN1 SPTLC1 SPTLC3 SPTSSB SQLE SRBD1 SRC
SRCAP SRD5A1 SREK1IP1 SRGAP2 SRP68 SRP72 SRP9 SRPK1 SRPRB SRRT SRSF11 SRSF2 SRSF4 SRSF5 SRSF6 SRSF7 SRSF9 SRXN1 SS18 SS18L2 SSB SSBP1 SSBP4 ssc-miR-1249 ssc-miR-139-5p
ssc-miR-199b-5p ssc-miR-296-5p ssc-miR-30a-5p ssc-miR-455-3p ssc-miR-769-3p ssc-miR-92a SSH1 SSH3 SSPN SSR1 SSR3 SSR4 SSTR5 ST14 ST3GAL2 ST6GAL1 ST6GALNAC2 ST6GALNAC4 ST7 ST7L STAG2 STAM STAM2 STARD3 STARD7
STAT2 STAT5A STAT5B STAU1 STAU2 STIL STIP1 STK16 STK17B STK24 STK25 STK26 STK3 STK35 STK36 STK38 STOM STOX2 STRADB STRN STRN4 STT3B STUB1 STX17 STX18
STX2 STX5 STX7 STXBP3 SUCLA2 SUCLG2 SUCO SUDS3 SUFU SULF2 SULT4A1 SUN1 SUN2 SUPT20H SUPT3H SUPT4H1 SUPT5H SUPT7L SUPV3L1 SUSD6 SUZ12 SVEP1 SVIL SYAP1 SYF2
SYN2 SYNCRIP SYNDIG1 SYNE1 SYNE2 SYNE4 SYNGAP1 SYNM SYNPO2L SYPL1 SYT12 SYTL1 SYTL5 SZRD1 SZT2 TAB1 TAB2 TAB3 TADA1 TADA2A TADA2B TADA3 TAF1 TAF15 TAF1B
TAF2 TAF4 TAF5L TAFA3 TAL1 TAMM41 TANC1 TANC2 TANGO2 TAOK2 TAOK3 TAP1 TAPBPL TARBP1 TARDBP TASOR TATDN2 TAX1BP3 TBC1D1 TBC1D10A TBC1D13 TBC1D2 TBC1D22A TBC1D23 TBC1D5
TBC1D8B TBC1D9 TBCB TBCK TBL2 TBX18 TBXAS1 TC2N TCAF1 TCEA1 TCEANC TCERG1 TCF21 TCF25 TCF4 TCF7L2 TCN2 TCP1 TCP11L2 TCTN1 TDRD3 TEAD3 TEAD4 TEK TENM1
TENT5A TENT5C TEP1 TERF2 TERF2IP TES TESK1 TET1 TET3 TEX10 TEX261 TEX264 TFAM TFB1M TFCP2L1 TFG TFPI2 TFPT TFRC TG TGFB2 TGFBR1 TGFBR3 TGFBRAP1 THAP11
THAP4 THBD THBS1 THBS2 THBS3 THOC1 THOC2 THOC7 THRA THRB THSD4 THY1 TIA1 TIAL1 TIAM1 TIMCC TIMM50 TIMP1 TINAGL1 TIPARP TIPRL TJP2 TKT TLCD3A TLE1
TLE4 TLK1 TLN1 TLR2 TLR5 TM2D2 TM2D3 TM4SF1 TM4SF20 TM7SF3 TMA7 TMBIM1 TMBIM4 TMC4 TMC7 TMCC1 TMCC3 TMCO1 TMED3 TMED4 TMED8 TMEFF2 TMEM106B TMEM115 TMEM127
TMEM128 TMEM131 TMEM131L TMEM135 TMEM144 TMEM154 TMEM165 TMEM167B TMEM170A TMEM175 TMEM176A TMEM176B TMEM181 TMEM183A TMEM184A TMEM184B TMEM184C TMEM185A TMEM191C TMEM192 TMEM203 TMEM209 TMEM214 TMEM222 TMEM229B
TMEM230 TMEM231 TMEM243 TMEM245 TMEM248 TMEM255A TMEM259 TMEM260 TMEM263 TMEM278 TMEM33 TMEM37 TMEM39A TMEM41A TMEM41B TMEM43 TMEM45B TMEM51 TMEM54 TMEM62 TMEM63A TMEM63B TMEM65 TMEM67 TMEM68
TMEM70 TMEM79 TMEM87A TMEM98 TMLHE TMOD3 TMPRSS11F TMPRSS2 TMPRSS4 TMTC1 TMTC2 TMTC3 TMTC4 TMUB1 TMX1 TMX3 TMX4 TNC TNFAIP3 TNFRSF11A TNFRSF12A TNFRSF18 TNFRSF1A TNFSF12 TNIP1
TNPO1 TNPO3 TNRC18 TNRC6A TNRC6B TNRC6C TNS1 TNS3 TNXB TOM1L1 TOMM20 TOMM34 TOMM7 TOP1 TOP2A TOP2B TOR1AIP1 TOR1AIP2 TOR3A TOR4A TOX3 TOX4 TP23 TP53 TP53BP1
TP53BP2 TP53INP2 TP53RK TP63 TPD52 TPI1 TPP2 TPPP TPPP3 TPR TPRA1 TPT1 TRA2A TRA2B TRABD TRADD TRAF1 TRAF3 TRAF3IP2 TRAF4 TRAF5 TRAK2 TRAM1 TRAM2 TRANK1
TRAP1 TRAPPC2B TRAPPC2L TRAPPC4 TRAPPC6B TRAPPC8 TRAPPC9 TRARG1 TRDMT1 TRERF1 TRIAP1 TRIB1 TRIM23 TRIM24 TRIM25 TRIM26 TRIM27 TRIM29 TRIM33 TRIM39 TRIM44 TRIM47 TRIM62 TRIM66 TRIM8
TRIM9 TRIP11 TRIT1 TRMT10A TRMT112 TRMT2A TRMT6 TRNAU1AP TRPA1 TRPC1 TRPC4AP TRPM7 TRPS1 TRPV4 TRRAP TRUB1 TRUB2 TSC1 TSC2 TSC22D2 TSEN15 TSFM TSHZ1 TSKU TSLIG3A
TSN TSNAX TSPAN11 TSPAN14 TSPAN7 TSPAN9 TSPO TSPYL2 TSTD1 TTC13 TTC14 TTC22 TTC28 TTC3 TTC31 TTC33 TTC39A TTC7B TTC9 TTC9C TTL TTLL1 TTLL10 TTLL12 TTLL3
TTLL5 TTPAL TTYH3 TUB TUBB1 TUBB4A TUFM TULP4 TUSC1 TUSC3 TUT4 TUT7 TVP23C TWF1 TWF2 TXLNG TXN2 TXNDC11 TXNDC12 TXNDC5 TXNL1 TXNRD1 TXNRD2 TYMS TYROBP
TYSND1 U2AF1L4 U2SURP UAP1 UBA6 UBALD1 UBALD2 UBE2A UBE2D4 UBE2J1 UBE2K UBE2N UBE2Q1 UBE2W UBE2Z UBE3B UBE3C UBE4B UBFD1 UBL7 UBP1 UBQLN4 UBR1 UBR2 UBTD1
UBTD2 UBTF UBXN1 UBXN2B UBXN4 UBXN7 UCHL3 UCHL5 UFC1 UFD1 UFL1 UGCG UGDH UGGT1 UGP2 UHMK1 UHRF2 ULK1 UMPS UNC119 UNC45A UNC45B UNC5B UNK UPF3B
UPK3A UPRT UQCC2 UQCR10 UQCRC1 UQCRFS1 UROS USF1 USF3 USO1 USP10 USP12 USP15 USP19 USP25 USP3 USP32 USP34 USP38 USP4 USP40 USP6NL USP8 USPL1 UST
UTP23 UTP25 UTP4 UTS2 UXS1 VAC14 VAMP3 VAMP4 VAMP7 VANGL1 VANGL2 VAPA VARS2 VASH1 VAX1 VBP1 VCAN VCF1 VDAC2 VEGFA VEGFD VEZT VGLL3 VHL VIL1
VIRMA VKORC1L1 VLDLR VMA12 VMA21 VMP1 VPS13A VPS13B VPS13D VPS26C VPS35 VPS35L VPS36 VPS37A VPS39 VPS41 VPS4A VPS52 VPS53 VPS72 VSIG10 VSIG4 VSIR VSTM4 VTA1
VTI1A VTN VWA5B2 WAC WAPL WARS1 WASF2 WASHC4 WASL WBP1 WBP11 WDFY3 WDR11 WDR13 WDR19 WDR20 WDR25 WDR26 WDR31 WDR4 WDR43 WDR47 WDR48 WDR55 WDR59
WDR6 WDR7 WDR70 WDR86 WDTC1 WHR1 WIPF1 WIPI2 WNK1 WNK2 WNT10B WNT2B WNT5A WSB2 WSCD1 WT1 WTAP WWC1 WWOX WWP1 WWP2 WWTR1 XBP1 XIAP XK
XKR6 XPC XPNPEP1 XPNPEP3 XPO1 XPO5 XPO6 XPO7 XPOT XRCC5 XRN1 XRN2 YBX1 YIPF1 YIPF2 YPEL1 YWHAG YWHAH ZBP1 ZBTB10 ZBTB11 ZBTB16 ZBTB22 ZBTB33 ZBTB38
ZBTB39 ZBTB41 ZBTB43 ZBTB44 ZBTB47 ZBTB7A ZC3H13 ZC3H14 ZC3H15 ZC3H7A ZC3HAV1 ZCCHC14 ZCCHC17 ZCCHC2 ZCCHC24 ZCCHC7 ZDHHC1 ZDHHC14 ZDHHC16 ZDHHC17 ZDHHC2 ZDHHC20 ZDHHC3 ZDHHC6 ZDHHC9
ZEB2 ZFAND2B ZFAND5 ZFC3H1 ZFHX4 ZFP14 ZFPM2 ZFYVE1 ZFYVE21 ZGPAT ZHX1 ZKSCAN1 ZMIZ1 ZMIZ2 ZMPSTE24 ZMYM2 ZMYM3 ZMYM4 ZMYM5 ZMYND11 ZMYND8 ZNF106 ZNF134 ZNF142 ZNF148
ZNF185 ZNF217 ZNF239 ZNF24 ZNF277 ZNF280C ZNF292 ZNF326 ZNF329 ZNF346 ZNF362 ZNF384 ZNF385A ZNF385B ZNF398 ZNF423 ZNF436 ZNF445 ZNF462 ZNF507 ZNF511 ZNF516 ZNF518B ZNF565 ZNF606
ZNF609 ZNF618 ZNF644 ZNF664 ZNF689 ZNF70 ZNF706 ZNF740 ZNF75D ZNF792 ZNF800 ZNF827 ZNF831 ZNF862 ZNRF2 ZNRF3 ZRANB1 ZRANB2 ZSCAN26 ZSCAN29 ZSWIM6 ZXDC ZYG11B ZYX ZZZ3

Genes annotated directly: confidence 2, Array (951):
A0A287B6B5_PIG, A0A287BDP1_PIG, A0A5G2QBT0_PIG, A0A5G2QCF0_PIG, A0A5G2QKX6_PIG, ABAT, ABCB7, ABCC5, ABHD16A, ACER2, ACLY, ACOX1, ACSL1, ACSL3, ACTC1, ACTG1, ACTN1, ACTN4, ACTR10, ACTR1A, ACTR2, ACTR3, ADAM28, ADD3, ADGRA2,
ADGRE5, ADGRL2, ADIPOR2, ADNP, AGFG1, AGPAT1, AGT, AHNAK, AHR, AIDA, AIMP1, AKAP11, AKAP13, AKR1A1, ALCAM, ALG11, ANG, ANKRD17, ANKRD9, ANTXR1, ANXA11, ANXA4, ANXA5, AP1G1, AP2M1,
AP3M1, APBB2, APEX1, APH1A, APLP2, APMAP, AQP3, ARCN1, ARF1, ARF6, ARFGAP3, ARFGEF2, ARHGAP32, ARHGAP35, ARHGAP42, ARHGAP5, ARHGEF12, ARHGEF9, ARID2, ARL6IP1, ARL6IP5, ARL6IP6, ARPC1A, ARRDC4, ARSA,
ARVCF, ASCC2, ASIC1, ATAT1, ATF3, ATF4, ATF6, ATF6B, ATF7IP, ATG4A, ATP10B, ATP11B, ATP1A1, ATP1B1, ATP2C1, ATP5F1A, ATP5F1B, ATP5IF1, ATP5MC1, ATP5MC2, ATP6V0C, ATP6V0D1, ATP6V0E1, ATP6V1A, ATP8,
ATP8B1, ATP9A, ATRAID, ATXN1, ATXN2, B2M, B4GALT1, BAG6, BAZ2B, BBX, BCAS1, BCAT2, BCLAF1, BGN, BHLHE40, BIN1, BIRC6, BMPR1A, BMPR2, BNIP3, BNIP3L, BPNT2, BRAF, BRD2, BRK1,
BSCL2, BSG, BTBD3, BTBD7, BUB3, BZW1, C1QB, C1QTNF6, CA12, CACUL1, CALCOCO2, CALD1, CALM1, CAP1, CAPN2, CAPZB, CAV1, CAVIN3, CBX3, CCAR1, CCDC25, CCDC6, CCDC80, CCND2, CCNG1,
CCNI, CCNT2, CCNY, CD164, CD2AP, CD47, CD55, CD59, CD9, CDC42, CDC42EP3, CDC45, CDC73, CDIPT, CDK4, CDKN1A, CDS1, CDS2, CEBPD, CERS6, CETN2, CFH, CFLAR, CHMP4A, CHP1,
CHPF2, CHPT1, CHRDL1, CIDEC, CKB, CLCN3, CLDN1, CLDN4, CLDND1, CLINT1, CLSTN1, CLTC, CLU, CMPK1, CNGB1, CNIH4, CNN3, CNOT1, COL14A1, COL3A1, COL5A1, COL5A2, COL6A2, COPA, COPG1,
COPZ1, COPZ2, COX4I1, COX5A, COX6A1, COX7A2L, CPD, CPED1, CPNE1, CPNE3, CREG1, CSDE1, CSNK2A1, CSNK2A2, CST3, CSTB, CTDSPL, CTNNB1, CTRC, CTSB, CTSC, CTSH, CUL1, CXCL12, CYB5A,
CYB5B, CYBRD1, CYP4B1, DAB2, DAD1, DAPL1, DAZAP2, DBNDD2, DCAF7, DCN, DCTN4, DDOST, DDR1, DDR2, DDX17, DDX6, DENND2D, DES, DGCR2, DHRS3, DISP1, DKK2, DLG1, DLG5, DNAJA2,
DNAJC1, DPP7, DPT, DPY30, DPYSL2, DSG2, DSP, DUSP1, DYNLL1, DYNLL2, DYNLRB1, DYNLT1, DYRK1A, EBF1, EBF3, ECE2, ECI2, ECPAS, EDF1, EEF1B2, EFNA1, EGFR, EIF1, EIF2A, EIF3H,
EIF3K, EIF3L, EIF4A1, EIF4A2, EIF4EBP1, EIF4EBP2, EIF4G1, EIF4G3, EIF4H, EIF5, EIF5A, EIF6, ELAPOR1, ELF3, ELOVL5, EMP2, ENO1, ENPP1, ENPP4, ENPP5, ENTPD1, EPAS1, EPB41L1, EPB41L4B, EPCAM,
EPHX1, EPHX2, EPRS1, ERBB4, ERCC3, ERGIC2, ERMP1, ERP44, ESD, ETV6, EWSR1, EXOC1, EXOC2, EXOC4, EXOSC7, F11R, F1RNZ2_PIG, F1S4M2_PIG, F1STV2_PIG, FAM102A, FAM174B, FAM20B, FBLN1, FBN1, FBXL20,
FBXO21, FCGRT, FCN2, FDFT1, FEM1B, FERMT2, FGFR2, FHIP2A, FKBP10, FLNB, FLOT1, FMOD, FN1, FNDC3B, FOXA1, FOXK2, FOXN3, FOXO3, FRMD6, FRS2, FRY, FRYL, FTL, FUBP1, FXYD3,
FXYD4, FYCO1, FYN, G3BP1, GAB1, GABARAP, GALNS, GANAB, GATA3, GBA1, GDI2, GET4, GGN, GHITM, GHSR, GJA1, GLG1, GLO1, GLS, GLTP, GLUL, GNA13, GNAI2, GOLGA7, GOLM1,
GOLPH3L, GOSR1, GOT2, GPAT4, GPM6B, GPX2, GPX4, GRN, GSC2, GSK3B, GSTA1, GSTA4, GTF2A2, H1-3, H3-3A, HACD2, HACD3, HADH, HDAC1, HECTD2, HIF1A, HIPK1, HLA-DRA, HMBOX1, HMGN4,
HNRNPA1, HNRNPF, HNRNPK, HNRNPL, HNRNPUL1, HSD11B2, HSD17B12, HSD17B2, HSD17B8, HSP90AA1, HSP90AB1, HSP90B1, HSPA5, HSPB6, HSPD1, HTRA1, HUWE1, I3LBH4_PIG, ID2, IDE, IDH2, IDS, IFIT5, IFNGR1, IGBP1,
IGF1, IGF1R, IGFBP5, IGFBP7, IKZF2, IKZF3, IL6ST, ILRUN, IPO5, IQGAP1, IST1, ITGA2, ITGA3, ITM2C, ITPA, IVL, JMJD1C, JOSD1, JPT2, JUP, KARS1, KCNK1, KCNMB1, KIFBP, KLF3,
KLF6, KMT2A, KMT2E, KREMEN1, KRT8, KRTCAP2, KYNU, LAMA2-2, LAMC1, LAMTOR5, LAPTM4A, LARP1, LCLAT1, LCN2, LDHB, LENG8, LGALS3, LGALS8, LGALS9, LGMN, LIMA1, LOC100127131, LOC100154071, LOC100158121-2, LOC100513889,
LOC100515348, LOC100515554, LOC100517166, LOC100522887, LOC100621389-5, LOC100624648, LOC100624650, LOC100737768, LOC100739719, LOC102164863, LOC102165761, LPCAT3, LRBA, LRRC28, LTA4H, LTBP1, LUZP1, LY6G5B, MAB21L3, MACF1, MAGED1, MAL, MAL2, MAN1A2, MAOA,
MAP4K3, MAPK1, MAPK1IP1L, MAPRE1, MARF1, MAX, MBNL1, MCM2, MCOLN2, MDH1, MDH2, MEA1, MEAF6, MED13, MED13L, MED28, MEF2D, MET, MEX3C, MFAP5, MGAT4A, MGLL, MGP, MICU2, MINK1,
MIR328, MKLN1, MLEC, MMADHC, MMP1, MMP2, MORF4L1, MPPED2, MPZL1, MRPL17, MRPS10, MRPS21, MRPS26, MRTFB, MSL3, MSN, MSRB3, MTCL2, MUC1, MUC4, MYADM, MYH11, MYL12A, MYL9, MYO1D,
MYOF, NAA25, NAA60, NACA, NBR1, NCCRP1, NCK2, NCKAP1, NCOA1, NCOA3, NCOA6, ND4L, NDFIP2, NDUFA12, NDUFB8, NDUFS4, NDUFV2, NDUFV3, NELFCD, NEO1, NF1, NFE2L1, NFE2L2, NFIB, NHERF2,
NIBAN1, NICN1, NID1, NIPAL1, NISCH, NMT1, NNAT, NPTN, NQO1, NR2F2, NRAS, NSD3, NUCKS1, NUDT4, NUFIP2, ODF2, OGA, OGN, OLA1, OTUD5, OXA1L, PABPC1, PABPN1, PAK1, PAK2,
PAPOLA, PAQR5, PBX1, PBX2, PCBP1, PCBP2, PCMTD1, PCOLCE, PCYOX1, PDCD6IP, PDE4D, PDE5A, PDGFRA, PDHA1, PDIA3, PDIA4, PDZD8, PERP, PEX19, PFN2, PGAM1, PGAP1, PGK1, PGRMC1, PGRMC2,
PHF20L1, PHYH, PI4KA, PIAS1, PICALM, PIGB, PIK3C3, PIK3R1, PKIG, PLAT, PLCB4, PLCE1, PLD3, PLIN1, PLP2, PLPP1, PLPP3, PLS1, PLS3, PLXNA1, PNRC1, PNRC2, POLDIP3, POLR2F, POLR2G,
POPDC1, PPA1, PPARD, PPIA, PPIB, PPP1CB, PPP1CC, PPP1R12A, PPP1R2, PPP1R3C, PPP2CB, PPP2R1A, PPP3CA, PPP3CB, PPP4R3B, PPT1, PPT2, PRDM2, PRDX1, PRELP, PRIMA1, PRKAR2A, PRKCA, PRKCI, PRPF8,
PRRC2A, PRRC2C, PRRX2, PSAP, PSAT1, PSENEN, PSMA4, PSMB1, PSMB4, PSMB6, PSME3, PTBP3, PTP4A1, PTPN13, QDPR, QKI, R3HDM2, RAB10, RAB11A, RAB14, RAB15, RAB1A, RAB27B, RAB5A, RAB7A,
RACK1, RAD23B, RAE1, RALBP1, RALGAPB, RARRES2, RASSF2, RB1CC1, RBM39, RBM47, RBMX, REEP3, REXO2, RHBDD2, RIOK3, RNF10, RNF11, RNF38, RNF4, RNPS1, ROMO1, RPL10A, RPL12, RPL14, RPL19,
RPL24, RPL34, RPL36AL, RPL6, RPN1, RPP21, RPRD2, RPS18, RPS24, RPS27, RPS5, RPS6, RPS7, RPS9, RPSA, RRAGA, RTN3, RYK, S100A11, S100A2, SAP18, SCAMP2, SCAMP3, SCARA3, SCARB2,
SCD, SCD5, SCIN, SDC4, SDCBP, SDHA, SEC31A, SEL1L, SELENOF, SELENOP, SEMA3C, SEMA5A, SERBP1, SERINC1, SERP1, SERPINF1, SERPINH1, SERTAD2, SETBP1, SF3A1, SF3B1, SF3B3, SGPL1, SGSH, SIAE,
SLA-11, SLA-2, SLA-6, SLA-DMA, SLA-DQA, SLA-DRB1, SLAIN2, SLC14A1, SLC16A12, SLC16A5, SLC25A3, SLC25A5, SLC30A9, SLC31A1, SLC38A2, SLC40A1, SLC44A1, SLC44A4, SLC60A1, SLC6A8, SLC7A7, SLC9A4, SLK, SMAD4, SMARCA5,
SNU13, SNX31, SOD1, SON, SORBS2, SORT1, SOS2, SPCS2, SPINT2, SPTLC2, SQOR, SREBF2, SRF, SRI, SRPRA, SRPX, SRRM2, SRSF1, SRSF3, ssc-miR-150, ssc-miR-181d-5p, ssc-miR-202-5p, ssc-miR-499-5p, ST13, ST3GAL3,
STAT1, STAT3, STIM1, STON2, STT3A, STX16-NPEPL1, SUCLG1, SUMO2, SURF4, SYNGR1, SYNJ2BP, SYNPO2, SYTL2, TACC1, TAF9B, TAGLN, TAGLN2, TAOK1, TAX1BP1, TBCD, TBL1XR1, TBX3, TEAD1, TET2, TGFBR2,
TGM2, THRAP3, TIMP2, TIMP3, TJP1, TLR3, TLR4, TM9SF2, TM9SF3, TM9SF4, TMED10, TMED2, TMEM141, TMEM254, TMEM45A, TMEM47, TMEM9B, TNFRSF1B, TNKS, TNKS2, TOMM22, TP53INP1, TPCN1, TPM1, TPM2,
TPST1, TRAK1, TRIOBP, TRIP12, TSC22D1, TSPAN1, TSPAN3, TSPYL1, TTBK1, TUBB, TUBG2, TWSG1, TXN, TXNDC15, TXNIP, UBA1, UBA3, UBAP2, UBAP2L, UBB, UBE2H, UBE2L3, UBE4A, UBL5, UBLCP1,
UBN2, UBR4, UGT1A6, UPK1A, UPK1B, UQCRC2, USP22, USP24, USP30, USP7, USP9X, UTRN, UVRAG, VAPB, VCL, VCP, VDAC3, VEZF1, VKORC1, VPS26A, VPS28, VPS29, VPS4B, WASHC5, WBP1L,
WDR82, WFDC2, WIPF2, WLS, WSB1, YAP1, YBX3, YEATS2, YIPF3, YPEL5, YWHAQ, YWHAZ, ZAR1, ZBTB17, ZBTB20, ZBTB7C, ZFAND3, ZFHX3, ZFP36L1, ZFP36L2, ZFP64, ZMAT2, ZNF207, ZNF652, ZNF703,
ZZEF1

Genes annotated directly: confidence 3, Array (71):
- A0A286ZUD7_PIG
- ABLIM1 (actin binding LIM protein 1)
- ACTA2 (actin alpha 2, smooth muscle)
- ACTB (actin beta)
- ACTG2 (actin gamma 2, smooth muscle)
- ANXA2 (annexin A2)
- APP (amyloid beta precursor protein)
- ARPC2 (actin related protein 2/3 complex subunit 2)
- ATP6 (ATP synthase F0 subunit 6)
- BCL7C (BAF chromatin remodeling complex subunit BCL7C)
- CFL1 (cofilin 1)
- COL1A2 (collagen type I alpha 2 chain)
- COL6A1 (collagen type VI alpha 1 chain)
- COL6A3 (collagen type VI alpha 3 chain)
- COX1 (cytochrome c oxidase subunit I)
- COX2 (cytochrome c oxidase subunit II)
- COX3 (cytochrome c oxidase subunit III)
- CYTB (cytochrome b)
- DDX39B (DExD-box helicase 39B)
- EEF1A1 (eukaryotic translation elongation factor 1 alpha 1)
- FHL1 (four and a half LIM domains 1)
- FKBP1A (FKBP prolyl isomerase 1A)
- GAPDH (glyceraldehyde-3-phosphate dehydrogenase)
- GNAS (GNAS complex locus)
- GPI (glucose-6-phosphate isomerase)
- HSPA8 (heat shock protein family A (Hsp70) member 8)
- IGF2 (insulin like growth factor 2)
- ITM2B (integral membrane protein 2B)
- JAK1 (Janus kinase 1)
- KIT (KIT proto-oncogene, receptor tyrosine kinase)
- KLF5 (KLF transcription factor 5)
- LAMP2 (lysosomal associated membrane protein 2)
- LOC100519675 (large ribosomal subunit protein eL33)
- LOC100737113 (keratin, type I cytoskeletal 17)
- LUM (lumican)
- MUC13 (mucin 13, cell surface associated)
- ND1 (NADH dehydrogenase subunit 1)
- ND2 (NADH dehydrogenase subunit 2)
- ND3 (NADH dehydrogenase subunit 3)
- ND4 (NADH dehydrogenase subunit 4)
- ND5 (NADH dehydrogenase subunit 5)
- NFAT5 (nuclear factor of activated T cells 5)
- NUDT3 (nudix hydrolase 3)
- PGM5 (phosphoglucomutase 5)
- PKM (pyruvate kinase M1/2)
- PPARG (peroxisome proliferator activated receptor gamma)
- PTMA (prothymosin alpha)
- RPL4 (ribosomal protein L4)
- RPL5 (ribosomal protein L5)
- RPL8 (ribosomal protein L8)
- RPS12 (ribosomal protein S12)
- RPS3 (ribosomal protein S3)
- RPS4X (ribosomal protein S4 X-linked)
- S100A6 (S100 calcium binding protein A6)
- SAT1 (spermidine/spermine N1-acetyltransferase 1)
- SDHB (succinate dehydrogenase complex iron sulfur subunit B)
- SPARC (secreted protein acidic and cysteine rich)
- SPARCL1 (SPARC like 1)
- SRGN (serglycin)
- ssc-miR-10a-5p
- SSR2 (signal sequence receptor subunit 2)
- TACSTD2 (tumor associated calcium signal transducer 2)
- TMBIM6 (transmembrane BAX inhibitor motif containing 6)
- TMEM59 (transmembrane protein 59)
- TMSB10 (thymosin beta 10)
- TMSB4X (thymosin beta 4 X-linked)
- TSC22D3 (TSC22 domain family member 3)
- TUBA4A (tubulin alpha 4a)
- UPK2 (uroplakin 2)
- VIM (vimentin)
- YWHAB (tyrosine 3-monooxygenase/tryptophan 5-monooxygenase activation protein beta)
